# all-trans-octaprenyl-diphosphate synthase activity

Organism: Escherichia coli K-12
Source: Gene Ontology annotations
Aspect: molecular function
Evidence codes: EXP inferred from experiment; IEA electronic annotation

Catalysis of the reaction: (2E,6E)-farnesyl diphosphate + 5 isopentenyl diphosphate = 5 diphosphate + all-trans-octaprenyl diphosphate.

Genes annotated directly (1):
- ispB (all-trans-octaprenyl-diphosphate synthase): enables, EXP PMID:8037730; IEA

Identifier: GO:0106350
Synonyms: octaprenyl pyrophosphate synthase activity; trans-heptaprenyltranstransferase activity
Parent terms: is a prenyl diphosphate synthase activity
